Organism: Caenorhabditis elegans
Source: Alliance of Genome Resources curated wild-type expression

Genes expressed here (1):
- lin-29 (C2H2-type domain-containing protein;Zinc finger transcription factor lin-29): (Nematoda Life Stage, immunohistochemistry) PMID:9986728

Structure: R5R_hyp
male tail seam cell, R5 right.
Identifier: WBbt:0008052
Parent terms: is a R5_hyp
